Gene set: Nasal allergies
Species: Homo sapiens
Database: Enrichr library DisGeNET
Set type: genes associated with a disease
Resource: https://www.disgenet.org

Genes (16):
ADAM33 CCL5 CD14 COX4I2 HDC HNMT ICAM1 IFNG IL10 IL5 MIR146A PGM3 PLCG2 SPINK5 TAC1 TNF
